IL2
Rattus norvegicus, NetPath, Enrichment Map gene sets

Note: members projected from human orthologs

Genes (70):
Bcl2, Jak3, Il2, Pik3cg, Pik3cd, Vav1, Vil1, Fyn, Atf2, Nr3c1, Ybx1, Nfkb1, Plcb1, Stam2, Pik3r3, Mapk3, Ets2, Mapk1, Map2k1, Mapk8, Crk, Mtor, Cbl, Il15, Itm2b,
Tert, Raf1, Prkcz, Ptpn11, Rps6, Eif4ebp1, Irs1, Jun, Ptk2b, Stat4, Pik3r2, Hsp90aa1, Pik3r1, Il2ra, Sgk1, Lck, Ccne1, Mknk1, Ptpn6, Creb1, Mapk14, Shc1, Irs2, Gab2, Sos1,
Akt1, Eif3b, Stat5b, Ets1, Pik3cb, Stat5a, Rela, Map2k2, Nmi, Eif4e, Foxo3, Crkl, Socs3, Stam, Grb2, Cdk2, Lyn, Jak1, Elk1, Il2rg
